negative regulation of amyloid precursor protein biosynthetic process
Homo sapiens, miEAA, miRPathDB GO Biological process mature

microRNAs (8):
- hsa-miR-583
- hsa-miR-99a-5p
- hsa-miR-3616-3p
- hsa-miR-2277-3p
- hsa-miR-95-5p
- hsa-miR-6755-3p
- hsa-miR-4526
- hsa-miR-3660
